Organism: Homo sapiens
Source: miEAA, miRTarBase mature

microRNAs (1):
- hsa-miR-335-5p

microRNA set: IGSF21
